Organism: Mus musculus
Source: TransmiR v3, ChIP-seq

Level 1: binding at a predicted promoter (1):
mmu-mir-6236

Level 2: binding at a promoter supported by high-throughput data (7):
- mmu-mir-8094
- mmu-mir-1960
- mmu-mir-186
- mmu-mir-3473e
- mmu-mir-7013
- mmu-mir-6900
- mmu-mir-6975

Transcription factor: Zfp335 (zinc finger protein 335)
